Organism: Rattus norvegicus
Source: DrugCentral

Targets (4):
- Maob (monoamine oxidase B): pIC50 4.82; enzyme
- Ache (acetylcholinesterase): pIC50 8.77; enzyme
- Chat (choline O-acetyltransferase): pIC50 8.28; enzyme
- Bche (butyrylcholinesterase): pIC50 5.56; enzyme

Compound: donepezil
